microRNA set: positive regulation of shelterin complex assembly (GO:1904792)
Species: Mus musculus
Database: miEAA, GO Annotations indirect mature

microRNAs (1):
mmu-miR-692
